Organism: Homo sapiens
Source: TFLink, small- and large-scale evidence

Targets (65):
- ACSM3 (acyl-CoA synthetase medium chain family member 3)
- AHDC1 (AT-hook DNA binding motif containing 1)
- BRAF (B-Raf proto-oncogene, serine/threonine kinase)
- CA1 (carbonic anhydrase 1)
- CAPN1 (calpain 1)
- CCDC106 (coiled-coil domain containing 106)
- CDC14B (cell division cycle 14B)
- COL6A1 (collagen type VI alpha 1 chain)
- CREB1 (cAMP responsive element binding protein 1)
- CRYBB2 (crystallin beta B2)
- CSNK1G2 (casein kinase 1 gamma 2)
- CSNK2A1 (casein kinase 2 alpha 1)
- DNAJB2 (DnaJ heat shock protein family (Hsp40) member B2)
- DOK1 (docking protein 1)
- DXO (decapping exoribonuclease)
- EMC10 (ER membrane protein complex subunit 10)
- EMD (emerin)
- FAM53C (family with sequence similarity 53 member C)
- FBXO34 (F-box protein 34)
- GARIN5A (golgi associated RAB2 interactor 5A)
- H1-2 (H1.2 linker histone, cluster member)
- H2AC12 (H2A clustered histone 12)
- H2AC4 (H2A clustered histone 4)
- H2BC12 (H2B clustered histone 12)
- H2BC3 (H2B clustered histone 3)
- H2BC5 (H2B clustered histone 5)
- H3C1 (H3 clustered histone 1)
- H4C1 (H4 clustered histone 1)
- HECA (HECA ribonucleoprotein granule regulator)
- HES4 (hes family bHLH transcription factor 4)
- IFT46 (intraflagellar transport 46)
- ISG15 (ISG15 ubiquitin like modifier)
- ISG20L2 (interferon stimulated exonuclease gene 20 like 2)
- JOSD2 (Josephin domain containing 2)
- KICS2 (KICSTOR subunit 2)
- LOXL3 (lysyl oxidase like 3)
- METTL25B (methyltransferase like 25B)
- MSRB2 (methionine sulfoxide reductase B2)
- MUC1 (mucin 1, cell surface associated)
- NSUN4 (NOP2/Sun RNA methyltransferase 4)
- NUDT18 (nudix hydrolase 18)
- PDE4A (phosphodiesterase 4A)
- PML (PML nuclear body scaffold)
- PPFIA3 (PPFI scaffold protein A3)
- RALGAPA1 (Ral GTPase activating protein catalytic subunit alpha 1)
- RBKS (ribokinase)
- RFX1 (regulatory factor X1)
- RHBDD1 (rhomboid domain containing 1)
- RPL38 (ribosomal protein L38)
- SERPINA7 (serpin family A member 7)
- SLC35D4 (solute carrier family 35 member D4)
- SPAG4 (sperm associated antigen 4)
- STAP2 (signal transducing adaptor family member 2)
- STOML1 (stomatin like 1)
- TMEM259 (transmembrane protein 259)
- TP53BP1 (tumor protein p53 binding protein 1)
- TSPAN31 (tetraspanin 31)
- UQCC4 (ubiquinol-cytochrome c reductase complex assembly factor 4)
- VCAN (versican)
- VDR (vitamin D receptor)
- VPS37B (VPS37B subunit of ESCRT-I)
- WHR1 (winged helix repair factor 1)
- ZBTB21 (zinc finger and BTB domain containing 21)
- ZNF580 (zinc finger protein 580)
- ZNF581 (zinc finger protein 581)

Transcription factor: PIAS4 (protein inhibitor of activated STAT 4)
